Set: PDF
Species: Homo sapiens
Database: Enrichr library BioPlex 2017
Set type: proteins that physically interact with the named protein or belong to its complex
Resource: http://bioplex.hms.harvard.edu/

Genes (20):
BPNT1, NRROS, CRP, CETN1, PROC, KIF1B, TMEM25, MMP26, P4HA3, ERBB3, NPPA, OLFM4, ADAM21, TFR2, DEFA5, ADAM33, PTCH1, A2M, MRPS34, ENPP7
